Nitric oxide stimulates guanylate cyclase
Homo sapiens, Harmonizome dataset Reactome Pathways 2024

Link: https://reactome.org/PathwayBrowser/#/R-HSA-392154
Set type: pathway
Association: protein-pathway associations from curated pathways
Measurement: association by literature curation

Genes (22):
- ITPR1 (inositol 1,4,5-trisphosphate receptor type 1)
- KCNMB1 (potassium calcium-activated channel subfamily M regulatory beta subunit 1)
- NOS2 (nitric oxide synthase 2)
- PRKG2 (protein kinase cGMP-dependent 2)
- PDE2A (phosphodiesterase 2A)
- KCNMB4 (potassium calcium-activated channel subfamily M regulatory beta subunit 4)
- PDE1B (phosphodiesterase 1B)
- KCNMB2 (potassium calcium-activated channel subfamily M regulatory beta subunit 2)
- GUCY1B1 (guanylate cyclase 1 soluble subunit beta 1)
- PDE9A (phosphodiesterase 9A)
- PDE1A (phosphodiesterase 1A)
- PRKG1 (protein kinase cGMP-dependent 1)
- PDE10A (phosphodiesterase 10A)
- GUCY1A1 (guanylate cyclase 1 soluble subunit alpha 1)
- NOS1 (nitric oxide synthase 1)
- NOS3 (nitric oxide synthase 3)
- PDE11A (phosphodiesterase 11A)
- GUCY1A2 (guanylate cyclase 1 soluble subunit alpha 2)
- KCNMB3 (potassium calcium-activated channel subfamily M regulatory beta subunit 3)
- KCNMA1 (potassium calcium-activated channel subfamily M alpha 1)
- IRAG1 (inositol 1,4,5-triphosphate receptor associated 1)
- PDE5A (phosphodiesterase 5A)
